Organism: Homo sapiens
Source: miEAA, miRTarBase mature

microRNAs (33):
- hsa-miR-130a-3p
- hsa-miR-130b-3p
- hsa-miR-186-5p
- hsa-miR-204-5p
- hsa-miR-211-5p
- hsa-miR-301a-3p
- hsa-miR-301b-3p
- hsa-miR-3611
- hsa-miR-3616-5p
- hsa-miR-3666
- hsa-miR-375-3p
- hsa-miR-3938
- hsa-miR-4287
- hsa-miR-4295
- hsa-miR-4469
- hsa-miR-454-3p
- hsa-miR-4685-3p
- hsa-miR-4713-5p
- hsa-miR-4755-5p
- hsa-miR-4795-5p
- hsa-miR-5006-3p
- hsa-miR-5088-3p
- hsa-miR-519a-3p
- hsa-miR-519b-3p
- hsa-miR-519c-3p
- hsa-miR-573
- hsa-miR-615-3p
- hsa-miR-623
- hsa-miR-629-3p
- hsa-miR-6867-3p
- hsa-miR-7113-3p
- hsa-miR-877-3p
- hsa-miR-98-5p

microRNA set: MED8
